Organism: Saccharomyces cerevisiae
Source: YeastEnrichr library GO Biological Process 2018
Set type: genes annotated to a Gene Ontology biological process

Genes (11):
DCP2, SCD6, THP2, DHH1, PUB1, THO2, TIF4631, TIF4632, STE20, PBP1, MFT1

Gene set: stress granule assembly (GO:0034063)
